Phenotype: receptor-mediated endocytosis
Species: Danio rerio
Database: ZFIN single-gene phenotypes, by affected structure or process
Description: An endocytosis process in which cell surface receptors ensure specificity of transport. A specific receptor on the cell surface binds tightly to the extracellular macromolecule (the ligand) that it recognizes; the plasma-membrane region containing the receptor-ligand complex then undergoes endocytosis, forming a transport vesicle containing the receptor-ligand complex and excluding most other plasma-membrane proteins. Receptor-mediated endocytosis generally occurs via clathrin-coated pits and vesicles.
Identifier: GO:0006898
Synonyms: receptor mediated endocytosis
Parent terms: is a endocytosis; is a vesicle-mediated transport
Aspect: biological process

Genes whose perturbation gives this phenotype (1):
- lrp2a (low density lipoprotein receptor-related protein 2a): (arrested) lrp2a<p5bnc/p5bnc> ZDB-PUB-110503-4; (arrested) lrp2a<mw1/mw1> ZDB-PUB-110503-4
